Organism: Sus scrofa
Source: Gene Ontology annotations
Aspect: cellular component
Evidence codes: IBA biological aspect of ancestor; IEA electronic annotation

Genes annotated directly (2):
- LSM3 (LSM3 homolog, U6 small nuclear RNA and mRNA degradation associated): part of, IEA
- LSM8 (LSM8 homolog, U6 small nuclear RNA associated): part of, IEA

Genes annotated directly: part of, IBA (5):
- LSM4 (LSM4 homolog, U6 small nuclear RNA and mRNA degradation associated)
- LSM5 (LSM5 homolog, U6 small nuclear RNA and mRNA degradation associated)
- LSM2 (LSM2 homolog, U6 small nuclear RNA and mRNA degradation associated)
- LSM7 (LSM7 homolog, U6 small nuclear RNA and mRNA degradation associated)
- A0A286ZN63

Complexes and other annotated entities (134):
- lncRNA (ENSSSCG00040027102.1): part of, IEA
- lncRNA (ENSSSCG00060076223.1): part of, IEA
- U6 spliceosomal RNA (ENSSSCG00050052710.1): part of, IEA
- lncRNA (ENSSSCG00025036077.1): part of, IEA
- lncRNA (ENSSSCG00000053769.1): part of, IEA
- lncRNA (ENSSSCG00040049517.1): part of, IEA
- lncRNA (ENSSSCG00060058715.1): part of, IEA
- lncRNA (ENSSSCG00060018882.1): part of, IEA
- lncRNA (ENSSSCG00005033860.1): part of, IEA
- lncRNA (ENSSSCG00035062930.1): part of, IEA
- lncRNA (ENSSSCG00060000388.1): part of, IEA
- lncRNA (ENSSSCG00060015419.1): part of, IEA
- U6 spliceosomal RNA (ENSSSCG00030071354.1): part of, IEA
- lncRNA (ENSSSCG00030025946.1): part of, IEA
- lncRNA (ENSSSCG00045021255.1): part of, IEA
- U6 spliceosomal RNA (ENSSSCG00045025799.1): part of, IEA
- lncRNA (ENSSSCG00040074818.1): part of, IEA
- lncRNA (ENSSSCG00065012814.1): part of, IEA
- lncRNA (ENSSSCG00060060449.1): part of, IEA
- lncRNA (ENSSSCG00040022104.1): part of, IEA
- lncRNA (ENSSSCG00055012400.1): part of, IEA
- U6 spliceosomal RNA (ENSSSCG00025018598.1): part of, IEA
- lncRNA (ENSSSCG00030069648.1): part of, IEA
- lncRNA (ENSSSCG00005046202.1): part of, IEA
- lncRNA (ENSSSCG00005045051.1): part of, IEA
- lncRNA (ENSSSCG00005034872.1): part of, IEA
- lncRNA (ENSSSCG00035070067.1, ENSSSCG00065023188.1): part of, IEA
- lncRNA (ENSSSCG00000062485.1): part of, IEA
- lncRNA (ENSSSCG00040075295.1): part of, IEA
- lncRNA (ENSSSCG00035058679.1): part of, IEA
- lncRNA (ENSSSCG00050040503.1): part of, IEA
- U6 spliceosomal RNA (ENSSSCG00025000132.1): part of, IEA
- lncRNA (ENSSSCG00035066585.1): part of, IEA
- lncRNA (ENSSSCG00005013161.1): part of, IEA
- U6 spliceosomal RNA (ENSSSCG00040033634.1): part of, IEA
- lncRNA (ENSSSCG00015061671.1): part of, IEA
- lncRNA (ENSSSCG00015054476.1): part of, IEA
- lncRNA (ENSSSCG00000054328.1): part of, IEA
- lncRNA (ENSSSCG00055002139.1): part of, IEA
- U6 spliceosomal RNA (ENSSSCG00025016274.1): part of, IEA
- U6 spliceosomal RNA (ENSSSCG00025060498.1, ENSSSCG00045014694.1): part of, IEA
- U6 spliceosomal RNA (ENSSSCG00005000626.1): part of, IEA
- lncRNA (ENSSSCG00030063092.1): part of, IEA
- U6 spliceosomal RNA (ENSSSCG00070019849.1): part of, IEA
- lncRNA (ENSSSCG00065035422.1): part of, IEA
- lncRNA (ENSSSCG00060002347.1): part of, IEA
- lncRNA (ENSSSCG00000058691.1): part of, IEA
- U6 spliceosomal RNA (ENSSSCG00005000461.1): part of, IEA
- U6 spliceosomal RNA (multiple genes): part of, IEA
- lncRNA (ENSSSCG00030011536.1): part of, IEA
- lncRNA (ENSSSCG00025055068.1): part of, IEA
- lncRNA (ENSSSCG00015027307.1): part of, IEA
- lncRNA (ENSSSCG00025047032.1, ENSSSCG00065072988.1): part of, IEA
- lncRNA (ENSSSCG00045020136.1): part of, IEA
- U6 spliceosomal RNA (ENSSSCG00005018226.1): part of, IEA
- lncRNA (ENSSSCG00000045815.1): part of, IEA
- lncRNA (ENSSSCG00000057705.1): part of, IEA
- lncRNA (ENSSSCG00060075862.1): part of, IEA
- lncRNA (ENSSSCG00065035392.1): part of, IEA
- U6 spliceosomal RNA (ENSSSCG00070004335.1): part of, IEA
- lncRNA (ENSSSCG00005045357.1): part of, IEA
- lncRNA (ENSSSCG00035033788.1): part of, IEA
- lncRNA (ENSSSCG00045027355.1): part of, IEA
- lncRNA (ENSSSCG00025021161.1): part of, IEA
- U6 spliceosomal RNA (ENSSSCG00070023242.1): part of, IEA
- lncRNA (ENSSSCG00030032385.1): part of, IEA
- U6 spliceosomal RNA (ENSSSCG00025044780.1): part of, IEA
- lncRNA (ENSSSCG00050044530.1): part of, IEA
- lncRNA (ENSSSCG00015066935.1): part of, IEA
- lncRNA (ENSSSCG00055026543.1): part of, IEA
- lncRNA (ENSSSCG00030068798.1): part of, IEA
- lncRNA (ENSSSCG00025052213.1): part of, IEA
- lncRNA (ENSSSCG00040049956.1): part of, IEA
- lncRNA (ENSSSCG00070011519.1): part of, IEA
- lncRNA (ENSSSCG00015021571.1): part of, IEA
- lncRNA (ENSSSCG00050058604.1): part of, IEA
- lncRNA (ENSSSCG00015040877.1): part of, IEA
- lncRNA (ENSSSCG00045005173.1): part of, IEA
- lncRNA (ENSSSCG00055025204.1): part of, IEA
- lncRNA (ENSSSCG00030031721.1): part of, IEA
- lncRNA (ENSSSCG00065042125.1): part of, IEA
- lncRNA (ENSSSCG00000041715.2): part of, IEA
- lncRNA (ENSSSCG00015024785.1): part of, IEA
- lncRNA (ENSSSCG00060035881.1): part of, IEA
- lncRNA (ENSSSCG00015034663.1): part of, IEA
- lncRNA (ENSSSCG00025008192.1): part of, IEA
- lncRNA (ENSSSCG00055014053.1): part of, IEA
- lncRNA (ENSSSCG00030051929.1): part of, IEA
- lncRNA (ENSSSCG00000054918.1): part of, IEA
- lncRNA (ENSSSCG00050048646.1): part of, IEA
- lncRNA (ENSSSCG00060028531.1): part of, IEA
- lncRNA (ENSSSCG00060075853.1): part of, IEA
- lncRNA (ENSSSCG00065073328.1): part of, IEA
- lncRNA (ENSSSCG00015072363.1): part of, IEA
- lncRNA (ENSSSCG00015062623.1): part of, IEA
- lncRNA (ENSSSCG00040049974.1): part of, IEA
- lncRNA (ENSSSCG00035062481.1): part of, IEA
- lncRNA (ENSSSCG00060016540.1): part of, IEA
- lncRNA (ENSSSCG00015061716.1): part of, IEA
- lncRNA (ENSSSCG00055030067.1): part of, IEA
- lncRNA (ENSSSCG00065036477.1): part of, IEA
- lncRNA (ENSSSCG00005005456.1): part of, IEA
- U6 spliceosomal RNA (ENSSSCG00030051118.1, ENSSSCG00060047444.1): part of, IEA
- lncRNA (ENSSSCG00040012105.1): part of, IEA
- lncRNA (ENSSSCG00060003787.1): part of, IEA
- lncRNA (ENSSSCG00065023185.1): part of, IEA
- lncRNA (ENSSSCG00005021448.1): part of, IEA
- lncRNA (ENSSSCG00060016096.1): part of, IEA
- lncRNA (ENSSSCG00050049618.1): part of, IEA
- lncRNA (ENSSSCG00055020197.1): part of, IEA
- lncRNA (ENSSSCG00035065859.1): part of, IEA
- lncRNA (ENSSSCG00030053548.1): part of, IEA
- lncRNA (ENSSSCG00030013230.1): part of, IEA
- U6 spliceosomal RNA (ENSSSCG00025014507.1): part of, IEA
- U6 spliceosomal RNA (ENSSSCG00060029215.1): part of, IEA
- U6 spliceosomal RNA (ENSSSCG00040074406.1): part of, IEA
- U6 spliceosomal RNA (ENSSSCG00035060990.1): part of, IEA
- lncRNA (ENSSSCG00045036981.1): part of, IEA
- lncRNA (ENSSSCG00055007667.1): part of, IEA
- lncRNA (ENSSSCG00040036730.1): part of, IEA
- lncRNA (ENSSSCG00060070377.1): part of, IEA
- lncRNA (ENSSSCG00045026919.1): part of, IEA
- lncRNA (ENSSSCG00030000389.1): part of, IEA
- lncRNA (ENSSSCG00065006718.1): part of, IEA
- U6 spliceosomal RNA (ENSSSCG00070003773.1): part of, IEA
- U6 spliceosomal RNA (ENSSSCG00030041038.1): part of, IEA
- lncRNA (ENSSSCG00005025331.1): part of, IEA
- lncRNA (ENSSSCG00055017902.1): part of, IEA
- U6 spliceosomal RNA (ENSSSCG00005000149.1): part of, IEA
- lncRNA (ENSSSCG00030022483.1): part of, IEA
- U6 spliceosomal RNA (ENSSSCG00045025493.1): part of, IEA
- lncRNA (ENSSSCG00015070089.1): part of, IEA
- lncRNA (ENSSSCG00065031701.1): part of, IEA
- lncRNA (ENSSSCG00035039685.1, ENSSSCG00055006412.1): part of, IEA

GO term: U6 snRNP
A ribonucleoprotein complex that contains small nuclear RNA U6, the Lsm2-8 heptameric ring complex, as well as several proteins that are unique to the U6 snRNP, most of which remain associated with the U6 snRNA both while the U6 snRNP is free or assembled into the U4/U6 snRNP or into a series of spliceosomal complexes.
Identifier: GO:0005688
Synonyms: snRNP U6
Parent terms: is a spliceosomal snRNP complex
